Organism: Drosophila melanogaster
Source: TFLink, small- and large-scale evidence (part 2 of 3)

Targets, continued:
CG5003, Prp4k, Tdg, TTLL4B, CG11999, dro6-RA, Cyp6u1, RpS24, obst-G, CG15861, Mfe2, PhKgamma, CG15117, Setx, Coop, Rrp1, pasi2, Prp6, Coa8, CG45100, ps-RK, CG6654, Sec8, CG15892, Rrp46,
CG13603, CG13654, TfIIB, Ufl1, Graf, Snx3, CG8507, CG10089, pre-mod(mdg4)-H, Vha14-1, CG30001, bsd, CG18065-RA, Got2, CG13689, CG34021-RA, Nsun5, CG14483, FoxK, l(2)10685, brm, CG14339, CG14721, CG9406, CG6310,
Cypl, jp, Ibf1, Oatp30B-RC, CG17734, raptor-RA, mtd, CG9044, zld, puf, gish, Grx1, mRpS14, Doa, Syx6, Nepl3, Pka-C1, levy, CG6287, MED26, Su(var)3-7, p130CAS-RA, blot-RC, Smn, MESR4-RB,
pxb, CG1703, Gnpat, Hibch, mt:CoI, CG11504-RA, Mnr, Bin1, ChLD3, Bet3, rumi, MED19, INPP5E, Hydr1, CG9469, Dlic, CG3426, Rbp2-RB, crc, CG13850, CG4101, Trap1, CG8419, CG33995, CG6923,
CG3884, Max, CG14273, RpL9, lawc, Pgant6, CG42526, Prim2, RpS27A, Tsp42Eg, Ggamma1, disco-r, Sec15, porin, Fatp3, CG42336, CG15460-RB, CG31388-RA, CG11885, CG34001-RA, RanGAP, CG14876, shn-RC, run, Arfip,
CG5742, CG8939, ND-15, CG4390, Spt-I, CG15096, lark, su(Hw), Gas41, RpL31, CecC, l(3)80Fj, Nph, Meics, RanBPM, Tak1, CG46281, CG9084, CG18596, peng, Fgop2, SLO2, tay, pre-mod(mdg4)-T, Hsp110,
Rab7, Apt1, CG15747, Sin-RC, TyrRS-m, HSPC300, CG42258, Nemp, garz, Nup188, CG6231, Nxt1, CG11123, CG6293, CG5381, ReepB, GlyRS, Glyctk, Rm62, crb, CG10220, Mcm2, CG1910, CG2685, Sry-beta,
tacc-RE, Den1, CG13445, Rpn5, Tpc1, CG12107, Socs16D-RA, alphaTub84B, CG4995, cac, Pp2A-29B, RabGGTa, CHMP2B, CG3919, plum, frtz, CG30472-RA, CG3253, CG30109, CG31917, blow-RA, HDAC6-RB, CG12112, Got2-RA, alien,
CG14408, Oscillin, C3G, RhoGAP68F, Setd3, pie, wgn, Fim, gas, CG10543-RC, CG34424-RA, Pex14, CG11791, Amph, RpL39, CG33647, CG34136-RA, par-1, beat-Vc, Kmn1, slmo, RpL28, CG13373, eIF4A, Fur2,
Blos1, car, yellow-f2, angel, Spp, Sf3b6, CG33303-RA, CG14079, RpS19a, Nost, IP3K2, Cpr62Ba, Cad86C, CG43737, CG31522, Ntan1, Sf3a2, CG11409, tau, CG46385, CG6962, CG42360, Cep164, Chc, UbcE2H,
stg, vimar, CG33635, Adat1, Spn88Eb, ORF1, l(1)G0320, Nnf1a, spict, Srp68, CG10527, Rlip, eIF2D, rudhira, CG14232, CG6006, CG31955, waw, Myo31DF, CG30100, Nse1, Ada2a, moody, mus302, dgt2,
Liprin-beta, CG4610, slx1, CG15629, CG17838-RF, Grasp65, muc, Hip1, CG31937, Nulp1, CG32263-RA, NSD, Srrm234, Lmpt, eIF3f1, Tpst, CG17127-RA, btd, TMS1-RA, CG5290, RpS28b, CG4826, Arl5, CG5886, elg1,
Pih1D1, Rbp1-like, kri, speck, EMC5, wus, CG9338, mgl, Gip, CG12219, CG11590, l(2)k01209, CG3702, lost, Kpc2, geminin, Tomosyn, Ptp69D, CCT2, vvl, CG5116, gce, Axs, lobo, CG42486,
Boot, CG42788, CG5770, Cmpk, Srp9, Ppox, Acsl, Ephrin, CG30492, Ugt36A1, Dgp-1, Nak, UGP-RE, CG12213-RB, Nop56, CG32369, osi, CG31219, CG8569, CG16753, bonsai, HDAC3, fok, Mlh1, Ns2,
Sec20, ReepA, Smug, Uqcc1, sina, salm, ea, Mat89Ba, CG13484, CG15484, Jwa, H, CG10435, kmr, Mob4, RpL13A, CG15820, RpS12, CG12194, fmt, mtm, Smyd5, gce-RA, Tina-1, Nup37,
SRPK-RB, Panx, CG5026, Gk1, trc, CG11581-RA, ctrip, CG33232-RA, Map205, CG31211, Dll, CG2186, Cdc6, Dh44, retn, CG2608, Cdc5, CG4338, Rpt4-RA, Gmap, ATPsynCF6, Rcd-1, CRAT, CG10077, CG14982,
Mpc1, CG8149, HmgD, CG32066, Coq6, Unr, Rpn13, Ripalpha, eas, sty, Mkp, Rb97D, CG3589, CG7900, ear, CG34015, btz-RB, scramb2, SkpA, CG7945, Agpat3, SCCRO3, Moca-cyp, nmd, Hacd2,
CG42671, gzl, Reps, Mvb12, B-H1, alpha-Spec, Nipped-B, Rcd1, CG9135, l(2)k05819, Ilk, CG42245-RA, mRpS33, Vha36-1, mt:ND3, CG8460, CSN3, CG30005-RA, CG34140, ppan, baz, CG43248, Dys, kuk-RB, Spf30,
tey, VhaM9.7-a, Naa35, sals, CG5880, RpL8, CG13775, CG13295, zfh1, GstE3, CG8292, Usp14, CG42497, CG16736, Pcif1, Lcp9, PGAP3, CG33792, Cat, l(2)gl, fs(2)ltoPP43-RB, Arp2, bowl, crim, CG3862,
PolA2, CG12253, CG32100, mrn, unc-45, CG17689-RA, RtcB, Pex2, CG10151, PP2A-B'-RC, mip130, CG10931, mRpL19, CG11099, Ankle2, vtd-RA, DMAP1, IntS1, CG31075, EMRE, CG9107, CG4332, mRpL16, CG9330, CG14968,
Glycogenin-RB, CG32161, Lapsyn, Ogdh, cal1, CG10165, CG4318, Naglu, CG16731, Pif1A, CG10348, CG32679, CG12617, rhi, Psc, eIF2B-gamma-RA, CG15675, CG33542-RA, Dus3, Hyls1, mRpL2, RfC38, CG16736-RA, tub, Phs,
CG5068, CG9288, Gapdh1, scaf6, icln, Sema5c, Cse1, CG32767-RB, qless, CG2321, CG7943, 18w-RA, Elp3, CG42325, puml, Pde9, heca, larp, tHMG1, Msh6, Eip78C, CG8079, Sec63, Mcr, knrl,
rut, Dcp-1, Srp14, CG31126, CG9018, Ts, zda, numb, Uxt, Csl4, Rad51D, NUCB1, Pxn, CG2444, mthl1, FASN1, Slob, Myt1, Zip71B, CG10418, ko, cN-IIIB, CG31122, Alg9, nAcRbeta-21C-RB,
ppk29, Lrrk, Fdx2, BBS1, Edg84A, Cdk4, IleRS-m, Ald1, Dysb, CG12016, CG34299, TfIIS, CG8001, CG43273, CG43367, U3-55K, CG13692, CG3744, CG12768, CG32679-RA, CG33203, CG7987, CG8768, PGAP2, Dark,
Prosalpha4, Pez-RA, CG14696-RA, CG18081, robl, Clp, tmod, alt, crok, Asator, orion, THADA, Gyc76C, REPTOR-BP, eEF1gamma, PPP1R15, Ccz1, IFT43, CG3770, sei, CG3164, opa1-like-RA, CG6106, CG9380, CG12010,
RecQ5, Tpr2, CG2698, Prosalpha6, p120ctn, 14-3-3zeta, mRpL11, stai-RB, Cul6, CG15098, gw, CkIIalpha-i1, Polr1D, Cyp4e2, Rpn11, Caf1-180, Mtpalpha, dnc, CD98hc, ProRS-m, CG7148, capt, CG15533-RA, CG5569, CG17681-RA,
Zip102B, Gug, SelR, CG2604, EMC8-9, mRpL55, Papss, Hmgs, Cpr49Ab, pasha-RA, nudE, CG7011, pb, O-fut1, CG2991, Rpp14b, Pino, Lamp1, CG2065, Esyt2, mr, mRpL38, CG11198-RA, ave, tej,
Tpi, CG33144, Miga, mus101, woc-RB, CG32554, Gycbeta100B, Sox21b, NFAT, Capr, papi, ras, CG13384, CG13638, Tango14, Gclm, Prx2, Prosbeta2R2, CG44774, nbs, Jhbp4, CG10854, CG2906, prage, srp,
CG9471, slim, opm, CG4558, bigmax, eIF4G1, CG11870-RC, Exn, Lamtor1, Sans, Rcd5, CG42663, CG15740, CG17328, Lerp, Oat, CG11597-RA, Alg2, GstO1, SsRbeta, CG15536, Pu, CG12316, Myb, GILT1,
CG31033-RB, p38b, CycC, CG34001, mt:ND4L, CG15117-RC, CG9067, CG32428, Mio-RE, SNF4Agamma, FANCI, Ak6, RpL7-like, ItgaPS5, ABCB7-RA, mthl10, Hr78, Prosbeta4, oxt, CG12024, Nlp, SdhBL, Atac3, CG6574, S6k,
Cisd2, rdgA, kz, betaTub56D, CG1927, lili, CG7568, IRSp53, Elba2, Cyt-c1, rdx, CG3407, rau, Dlip3, RhoGAP15B-RB, sqd, Hsf, CycB, wdb, Adck5, Klp67A, CG12211, LpR2, CG9919, Actbeta,
drongo, rho, rdgB, CG2694, Rnb, btz, Cpr62Ba-RB, CG5445, Aldh-III-RE, CG7778, Irc, l(1)G0196, kermit, Atg13, CG9775, stl, CG4267, CG2930, Megf8, CtIP, bbg-RC, Ntf-2, CG43348, Elp5, CG7785,
CG1572, Mms19, Lerp-RA, CG2225, CG10802, Tim17b, CG14207-RA, ncm, CG14200, BCAS2, mRpL27, CG10466, CG12384, lqfR, CG33170-RA, Traf4, CG12236, RpL17, mIF2, CG12121, Dp, Maf1, Ddx56, gammaSnap1, RpS11,
CG42372-RA, l(2)k05819-RB, kek4, Jheh2, CG13742, Tapdelta, AsnRS-m, Aldh-III, snRNP-U1-70K, alpha-Cat, Hrb98DE, CG2076, Agpat4, CG11777, CG34021, CG7656, Art4, Sod1, CG13390, Drat, CG9953, Vrp1, CG1172, ptc, Chchd3,
CG32579, Mtch, LKRSDH, CG33217, mtsh, Septin4, CG5555, D19A, dx, Pcmt, dpr2, CG17996, CG2962, Ykt6, CG11050, FRG1, CG11723, Had2, TfIIFbeta, fas, CG31997, P5CDh1, CG32163, Pym, CHKov1,
CG14985-RB, CG13671, salr, CG43326, CG8728, Skp2, CG14292, CG12935, CG17337-RA, bur-RA, CG8159, CG43845, CG5292, anchor, RhoGAP16F, eIF2Bdelta, Ank2, CG33155, CG17667-RB, mirr, S2P, CG14304, CG30492-RE, MFS14, Axud1,
CG8197, ex, CG31715, Hs6st, ab, Tango2, CG30096, Nup50, Nt5c, SLIRP1, grau, CG30122-RB, Atx2, CG44245, Oli, CG8360, east-RB, CG8620, apt, Gclc, Ice1, RhoGEF4, CG4991, AstA-R1, CG42542,
polybromo-RA, Usp5, sud1, Snr1, Vps20, CG8839, Cirl, mxt, CG1943, CG4025, CG31710, 1, eIF2beta, PPO3, Trf4-1, tweek, CG17691-RE, CG10232, a, Idgf6, Orc5, CG33543-RC, tank, GstS1, Rpn2,
fs(2)ltoPP43, RpL7, AGBE, Sec23, COX8, CG13001, CG32164-RA, CG3277, CG13560-RA, MTA1-like, Usp12-46, yellow-h, rols, CG16936-RA, CG15082, Tcs5, MCPH1, Cul3, wac, CG10508-RG, PIG-Z, beta4GalNAcTA, Ythdf, nmo, CHES-1-like-RB,
CG33543, Gbeta76C, CG15715, for, CG11200, myd, fs(1)h, noi, Ih-RF, CG31688, Apc2, CG10512, dve, Tbp, CG7149, RpLP2, Clamp, whd, prominin-like, CheB42c, sle, CG15279, Srp54, Inx2, Ravus,
pbl, mRpL40, sstn, Letm1, Crk, CG13185, amx, Flo1, Brms1, MED14, CG11413, Liprin-alpha, mei-S332, CG6195, Npc2h, Acyp2, Apl, Gabat, CG13775-RA, Pk92B-RC, CG31126-RA, Not1-RE, pad, MED10, Arl1,
CG13810, CG32483, Fkbp39, CG2211, RpL24, drn, elav, trmt10a, CG1236, RpL23, CtsB, corn, Spase22-23, CG18170, slgA, RhoGAP54D, Dpm3, Dyb-RC, janB, CG3091, Fak, CG32024, twf, CG9547, Cyp1,
RpLP0-like, CG14085, thw, dos, PI31, GATAd, gcl, Rap1, Grp170, CG6236, CG34310, CG11279-RA, CG13501, isoQC, CG8924, dbeta3GnT, gb, fliI, CG14104, DIP2, Ptp10D, Upf1, Pitslre, CG30440, Cul2,
Caf1-105, l(2)34Fd, CG34355, Alp1, CG14321-RA, SmB, nonC, CG8185, Pgant5, Uba3, Kua, alpha-Man-Ia, CG4282, CG12024-RB, CG5611, CG18659, Surf4, eIF3b, RpL27, retm, Cap-H2, RN-tre, CG13630, mura-RC, CG3609,
Nadk2, CG6843, Bgb, RpS2, CG13045, CG16896, CG4293, CG32276, put-RA, CG7091, slam, boca, dp22, CG5822, mrva, ldbr, CG17261-RA, PIG-N, shep, CG7166, Srp14-RB, Trl, chic, CG42380, emp,
CG43346, Spt3, CG18549, armi, CG14511, Taf8, CG7966, CG18249-RA, Ho, Fer1HCH, idc, sordd1, snRNP-U1-C, obst-G-RA, Vha68-2, Bruce, wek, Sema1a, wg, CG18418, Ugt86Dd-RB, mRpS29, CG32801, Trmt61, mts,
Ns4, CG14646, vn, dlg1, rhea, Gs1l, Ntf-2r, RpS10a, CG18542, NitFhit, Smr, Prx5, ITP, CG43124, smo, Pgi, CG14353-RA, CG43163, Bhmt, CG9945, Torsin, Taf10, GstE6, sec24-RA, Vsx2,
CG9992, CG9586, Agpat1, Gdh, TyrRS, CG32772, CG9372, CG7556, Glyp, itpl2, stj, CG2865, yellow-g, msl-1, Deaf1, CG14650, nwk-RA, Taf6, HnRNP-K, Hmg-2, CG1983, CG15335-RB, BcDNA.GH08789, CG11737, Hsdl2,
CG31064, CG14324, ana2, Bub3, CG3038, CG1603, Pyroxd1, CG31898, Tmtc3, nod, Nufip-RA, CrebA, Nrx-IV, mthl2, Cadps, Chchd2, CG3437, mus312, CG10324, x16, spir, Rif1, CG4098, CG30349, pzg,
Arf1, MSBP, CG33154, GlcT, CG30486, CG14441, ctp, dmt, Atg1, Lsm10-RA, CG5835, Ulp1, Vap33, velo, dup, Pcl, Kat60, gro, CCDC53, dia, Nf1, Sqor, Vhl, CG8908, CG41378-RA,
mRpL24, CG34423, C1GalTA, CG17385, Dis3, CG32243, nrv2, Glys, CG32109, LSm1, Anp, l(2)k04810, Acsx1R, CG10874, DhpD, CG6583, Sep5-RB, CG7101, Taf9, CG46310, CG14647, CG2164, CG32107-RA, spel1, yin,
exex, unc-4, Doc1, CG1486, CG43886, Atg2, Ent2, Gp150-RC, CG10365, CG7536, CG12091, agt, Irp-1B, CG3436, Scr, CG11180-RA, lama, His3.3A, CG17002, CG15601, CG17646, CG8142, MED25, Pex16, VhaAC39-2,
bsf, bs, Snx6, Xxylt, Incenp, CG15824, fs(1)N, yrt, koko-RF, axo, dbr, DCAF12, east, CG16908-RA, Pex23, grp, fs(1)K10, PolD3, Rab4, Sarm, APP-BP1, CG10979, Acbp1, CT19744, dpr8,
CG12942, rngo, Coq2, Rev1, CG2993, nclb, kal-1-RA, CG1092, CG43074-RA, GNBP3, Alg-2, CG6325, CG12499, CG7974, SdhC, CG6421, Mgat2, ArfGAP1, scf, CG42238, Smyd4-1, Pgant4, ND-13A, Pdss2, by,
Gdap2, Sec3, RpLP1, CG4658, Surf1, CG4269, ImpE3, Atf3, cyp33, CG1896, form3-RA, lush, cv-d, CG1418, Not11, JMJD7, Tet, CG5114, ssp3, CG14929-RA, CG11122, CCT7, Mettl14, CG32301-RC, CG2887,
Ndae1, CG9795, RpL34a, CG13876, CG42588, CG14764-RB, fal, drm, Naam, emc, mab-21, EMC1, CG33260-RC, Mtap, Pngl, Syt14, Tom20, CG13877, CG32195-RA, lsn, Rrp5, Nbr, CG13707, CG14372-RB, CG10584,
CCT3, jar, CG14252, CG17124, hppy, CHES-1-like, Cpr60D, en, CG30346, Fbxl4, Myo61F, CG3009, Cubn2, Dcps, rempA, Cyp9f2, CG31638, CG12643, mEFTs, cana, santa-maria, CG5135, PolZ1, CG13658-RB, Ccdc85,
Mitofilin, Slc25A46a, EMC6, Tlk, Uba2, CG5828, unc-115-RA, Upf2, inaE, bip2-RA, tamo, Ssk, CG8837, crm, CG11076, Shc, CG31759, edl, Atg14, Ugt36E1, CG30015, BOD1, CG6254, CG4174, Zaf1,
udt, elm, p130CAS, CG12395, Cnot4, CG9933, eIF4B, CG34406, Mpp6, CG2100, CG42495, CG8468, pst, CNPYb, Rab30, jet, l(2)k14505, blp, CG5946, Wdr62, CG5001, Scsalpha1, spas, Nmdmc, Hsp60A,
cmb, CG3505, CG1074, plexA-RB, CG8003, CG30484, Coq10, CG30379, alpha-Est7, CG11883, CycH-RA, bon, Vps13, CG42245, Sec71, mRpL41, E(Pc), CG6908, CG14676, Doc3, CG45218, rtv, CG14814-RA, CCT6, Spase12,
p, bam, CG9837, ATPsyngamma, CG43066, Pdxk, CG14322, AIMP3, Rack1, wkd, CG6834, beta-Spec, MP1, stac, Cpsf5, CG1440, Lsd-1, frc, amon, CG8323, Ranbp16, stai, Acat2, mRpS26, eIF5,
pdgy, ATPCL, Rca1, Atg3, CG11608-RA, CG9171, sti, Tango1, CG4069, mRpL35, alpha-Est3, Vps39, svp, fru, c(2)M, CG42558, CG10948-RB, CG14235-RA, tra, Fpps, CG9578, CG11844-RB, CG4806, CG2926, CG30086,
CG6707, CG8993, PCNA2, CG15814, CG34244, Polr2J, CG6854, rgr-RA, CG34348, Gp150, Dhod, RFeSP, phr6-4, MsrA, CG10431-RA, PLCXD, Cyp6d4, CG10375, CG5646, CG33714-RA, CtsK1, CG6321, Rrp40, hfw, clu,
CG9981, Arpc1, Sas-6, bur, Inos, cpo, Pfdn5, RpL10, QIL1, Kul, BORCS7, CG13326, e(y)2, Spn-RA, syndapin, Mtl, mle, CG1674, CG16713, Vti1a, CG17493, Tim9a, Fibp, Psf2, Sulf1,
didum-RC, Krn, CG7110, Poc1, CG14817, CG16804, pr, CG17734-RB, CG9243, Cyt-c-p, Swip-1, Ack, ArgRS-m, Arl8, T3dh, CG9143, JhI-21, sowah, RhoGEF3, mth, CG14523-RA, Zfrp8, erm, l(2)k09848, COX4,
Rrp4-RA, CG5776, arm, CG7275, CG11560, CG6878, GstD9, norpA, CG5916, CG43844, Pkc98E, CG31367-RA, Fhos, bys, Rbp6, CG8010, Trmt6, Sumo, GstE1, CG34002, prg, Hk, hiw, Eip74EF, Alh,
Hip14, Usp16-45, NtR-RA, RIOK2, mms4, anon-WO0118547.139, mus101-RA, PolD1, Ate1, Mekk1, CG17985, CG5554, Ipk1, mfas, Tbce, LRR, CG32071, CG8243, CG42550-RA, CG14879, CG9875, CG17233, PAN3, brat, CG13893,
CG42239-RA, eg, HemK1, Ns3, Task7, Taf1, dgt4, Idgf3, Nup358, CG42233-RB, CG32158-RE, Sema2b, ND-B15, if, Gbp1, CG1492, Diap1, GlcAT-S, Syt4, Sras, CG12025, BcDNA.LD23371, l(3)73Ah, ATPsynD, InR,
Ptp52F, CG9008, CG4022, CG14635, mfrn, CG10809, lqf, CG13912, CG3085, Prp40, CG8446, wb, Pvf3, CG9331, Ncoa6, Rad9, Ppt2, CG32982, GlnRS, dind, bchs, Usp47, mRpL2-RA, alpha-Man-IIb, ast,
Trpm, bcd, CG5359, fu, RabGGTb, AttD, bwa, CG33298, Ercc1, htt, c, c(3)G, P32, CG13887-RB, CG8301, Sgs3, pps, CG3198, CG44194, CG5707, CG12299, P5cr, Psf3, CG3566, side-II,
RecQ5-RB, CG1571, CG4686, pic, CG7950, wrd, Wdfy2, CG15386, D, bbc-RB, sra, SkpB, Rab8, CG17721, her, polybromo, Mocs2B, tacc, nuf-RB, Nnk, Snp, CG8389, fl(2)d, Fntb, CG14383,
Polr3A, CG14229, p8, Cftr, eEF1alpha1, Gmer, CG32267, CG2017, uno, CG7168, SF1-RA, CG4455, Sox100B, CG31522-RD, GNBP1, mnb, Rh4, IP3K1-RA, Usp32, Wwox, Oatp74D, CG1671, CG42711, CG31812-RB, CG1809,
AIMP2, Dp1, heph, key, Nrx-1, CG31370, GluProRS, pasi1, Mkrn1, CG32920, CG8314, Cortactin, Strica, Rab14, ETHR, NAT1, Vps53, Cipc, Hasp, CG13896, coil, bl-RB, l(3)82Fd-RQ, Atg5, IntS14,
Ku80, Osbp, hzg, Pkn, mu2, CysRS, Camta, CG34293, ND-MWFE, CG8646, Sfxn2, ova, CG11125, nst, PGAP1, CG14174, Xpd-RA, AlstR-RB, CG4239, Lcp2, su(w[a]), KLHL18, CG5399, Rala, MED31,
CG6083, CG11808, Ube3a, CG17746, CG12241, gdl-ORF39, Tep2, RfC3, eEF2, Nepl4, Gr63a, CG13088-RA, deltaCOP, PDCD-5, CG17068, CG14543, CG13192, CSN4, Art7, Mocs1, CG42554, Fam92, Srp72, Mgstl-RA, Egm,
Ipk2, CG10565, GCC185, trio, Eb1-RF, Gart, Ask1, fra, CG13807, Nplp2, Sxl, CG34339-RB, Nup153, CG9436, eIF3l, Tango11, CG4565, CG17224, CG1812, upd2, Hyccin, CG5758, l(2)09851, CG4854, scrib,
Jupiter, CG33465, Timp, Vml, CG33017-RB, CG5174, CG11426, COX7C, Jra, CG2006, fig, tinc, Nop17l, CG10576, CG6689, Ythdc1, Eip63E, frj, Mcm6, dmrt93B, Arf6, CG15744-RA, Polr2M, qm, Ndc80,
rdog, Atox1, COX5B, Dif, mbf1, ScsbetaA, CG8500, CG32104-RB, Rnf11, GstE13, CG13800-RA, Ih, BcDNA:LD21794, E(z), Fit2, sqh, CG4853, Bx42, CG5390, PIG-S, CG32316, Sgf29, mwh, rgr, CG13991-RA,
mxc-RA, SdhD, gbb, Hsc70-3, CG33228-RA, mt:ATPase6, Wdr33, Pdhb, l(2)tid, CG14995-RD, T48, CG18547, pre-mod(mdg4)-V, ttk, Gld, raw, Sc2, sl, eEFSec, CG11362, cg, Tgt, MFS17, nero, betaCOP,
lbm, CG31100, KdelR, AMPdeam, dap, CG4036, CG17187, Mcm7, bcn92, CG8237, CdGAPr, CG31636-RA, TfIIEalpha, CG8944, twz, wapl, MICU1, CG30269, CG15432, Spf45, Mdh1, mRpL46, Tcs3, fipi, Snx16,
otp, Sap47, Sac1, CG11178, CG15517, ttm50, GC1, CG34179, CG42371, ApepP, ksr, CG3651, Edem2, CG33964, CG32573-RA, Sbp2, lap, Vps24, Nf-YC, bbg, CG32512, Sap130, Rab6, CG34117, CG45071,
GatA, Stlk, Dis3l2, Vrp1-RE, CG30269-RA, Trp1, CG41378, ND-24, CG15025, unc-115-RC, Hydr2, pigeon, CG12012, Alas, ens-RA, CG16986, TTLL15, bai, beag, Rga, CG31109, CG6565, CG30091-RA, Nt5a, Cdc50,
Ctr1B, Npc2g, Rab5, CG11309, ana3, Syn2-RE, Tmem18, pre-mod(mdg4)-Z, Oxp, Dap160, mRpL28, CG31287-RA, CG17264, cnn, Src64B, CG14464, form3, imd, RNF220, tx, Tgs1, axed, nesd, hang, Rim2,
CG6429, Nacalpha, puc, PNPase, qkr58E-3, vig2, ens, Ctps, CG32409, Oga, CG18428, CG8526, RhoGAP19D, RpS7, tara, HDAC4-RB, eIF2alpha, CG30466-RA, mdy, Lpt, CG7326, nsl1, pll, CG7248, Isha,
CG31279, CG11593, Su(fu), Ubqn, Lim1, CG11456, Mtp, CG32364-RA, CG31381, REG, M1BP, caly, cv-c, ebi, inc, Clic, hfp, E(spl)m3-HLH, RpL15, CG6656, CG14935-RB, CG4278, CG10516, Btnd, Acox57D-d,
Alg3, Cdk5alpha, eIF3k, CG6683, Pc, CG17841, htk, Nup98-96, vari-RB, Ace, CG3740, pre-mod(mdg4)-AB, CG12014-RA, e(r), CG14130, TRAM, dsx, CycD, Faf2, CG12010-RB, CG15211, trmt44, HP5, DEF8, nxf2,
CG14903, vers, Khc-73, RhoGAP18B-RD, NANS, CG12725, CG43316, Rpe, rg, pod1, SCAR, sqz, CG14074, Dek-RC, Pen, p190, CG4238, CG1468, Opbp, arx, CG12224-RA, CG42810, CG9784, aurB, cni,
Cds, CG2218, Hmgcr, Sec61beta, CG17660, CG34005-RA, CG14036-RA, DCTN2-p50, CG32638, Tmhs, Vps52, CG13300, CG32955, eIF3c, CG9332, CG13982, CG13901, wdp, CG11601, CG8176, CG31601, dare, CG3748, dUTPase, CG3408,
CG31998, CysRS-m, TER94, tun, Obp99b, Yif1, RpL3, TBPH, schlank, CG13559-RA, HBS1, side-V, AcCoAS, CG2931, Hrd3, CG9114, ThrRS, slp1, CG18011, CG32354, Bem46, fas-RA, Nup62, CG14778-RA, Mesh1,
corolla, CheB93b, CkIIalpha-i3, PGRP-SA, mRpL42, aay, Cyp12a5, CG33080, upd3, DIP-epsilon, hemo, Eh, alpha-Est2, Socs16D, Dgk, wal, pyr, lectin-22C, CG42233, foxo, CG30323, mkg-p, Trc8, botv, Rab27,
CG45544, Ist1, CG7692, Nuf2, CG15740-RB, CG15930, wda, CG8132, Mcm3, dhd, tut, hdm, MFS16, CG9663, Kr-h2, CG11396, CG5180, peg, RtGEF, Map60, CG3225, pnut, CG7509, stx, rin,
soti, ABCD, spn-B, pnr, CG5767, Gbeta13F, Chd3, Rab3-GAP, IscU, CG31176, CG11858, nxf4, Uba5, Tspo, mfas-RO, Ufd1, vas, Wdr92, Atf6, GAPcenA, CG15073, RpL35A, Sam-S, SAK, CG10171,
mRpL14, CG6425, eEF1delta, CG1105, Tbc1d22, CG34126-RB, Mbs, CG6168, timeout, CG10984, RpS13, CG34002-RA, CG30380, Adsl, CG17219, CG17019, CG30105, cav, CG15877, Smu1, Edc3, Hipk, Dg, Naa15-16, Pp2B-14D,
Smg6, CG9948, trr, mRpS18A, mub, Hus1-like, CG15435, Pnn, CG17834, CG15390, Samuel, CG1360, VhaSFD, dnt, Ing3, Tmem63, Seipin, Dh44-R2, IntS6, CG15445, Plekhm1, Rtf1, ppk12, RpL14, Cyp12c1,
PSMG1, Rchy1, spt4, mei-P26, dock, Nep7, CG8272, CalpB, Rpn1, CG7878, AP-1sigma, Adh, CG3735, Usp7, CG5934, Spn42De, CG14053-RA, Ssdp-RB, sicily, Arp8, CG1103, CG15399, CG7272, CG9902, CG10260-RB,
CG42313-RA, Syx17, CG4629, bor, Dek, Pkc53E, CG11454, GLS, fz2, SmD3, Gk2, Fie, CG3704, ari-1, CG16953, CG13771, CG12950-RA, Svil, CG13667-RB, CG11444, Mvl, FER, Kap-alpha1, CG14135, Rab18,
CG32022, vap, Ino80, toc, Hsc70-5, CG14341, Usp20-33, pit, fz4, AnxB9, bib, PlexA, Pi4KIIalpha, CG12128, slp2, Atpalpha, SC35, Hr38, Ahcy, dome, Serinc, CG10068, colt, CG30389, Vha68-1,
eRF3, Prosbeta5, Usp15-31, nAChRalpha7, CG14985, Atac1, CG43191, Slimp, roq, B4, CG14446-RA, Vps13B, CG40045-RA, sel, sub, tsr, Su(dx), CG7381, pall, CG7824, Sps1, CG10057, robo1, CG12929-RA, dbe,
Slmap, Orp8, CG7632, CG5704, CG42822-RA, CG2004, CG42514, CG34334, CG42564, mt:ATPase8, fln, Spt20, CG32700, trio-RE, Rpn7, Syx13, Rab9, CG34228, Itpr, oaf, nrm, Dhc64C, Ekar, Slc45-1, Pgk

Transcription factor: fs(1)h (female sterile (1) homeotic)
